Organism: Mus musculus
Source: Enrichr library WikiPathways 2016
Set type: genes taking part in a curated pathway
Resource: http://www.wikipathways.org/index.php/Download_Pathways

Genes (18):
Alox12, Alox15, Alox5, Alox5ap, Alox8, Dpep1, Lta4h, Ltc4s, Ggt1, Pla2g6, Pnpla8, Ptgds, Ptges, Ptges2, Ptgis, Ptgs1, Ptgs2, Tbxas1

Gene set: Eicosanoid Synthesis Mus musculus WP318
